microRNA set: Prediabetes
Species: Homo sapiens
Database: miEAA, HMDD precursor

microRNAs (3):
- hsa-mir-143
- hsa-mir-192
- hsa-mir-193b
